Organism: Schizosaccharomyces pombe
Source: PomBase single-locus phenotype annotations

Genes whose perturbation gives this phenotype (1):
- cut7 (kinesin-5 family plus-end directed microtubule motor, bimC subfamily Cut7): cut7-22 (amino_acid_mutation, Not assayed or wild type, microscopy) PMID:30463883

Phenotype: increased protein level at mitotic spindle
A cell phenotype observed in the vegetative growth phase of the life cycle in which the amount of a protein measured at or associated with the mitotic spindle is greater than normal.
Identifier: FYPO:0006886
Synonyms: increased protein level at mitotic spindle during vegetative growth; increased protein level in mitotic spindle; protein accumulation at mitotic spindle
Parent terms: is a abnormal mitotic spindle; is a increased protein level during vegetative growth
